Gene list: CTH
Species: Homo sapiens
Database: Enrichr library BioPlex 2017
Set type: proteins that physically interact with the named protein or belong to its complex
Resource: http://bioplex.hms.harvard.edu/

Genes (18):
SCG3, TMEM223, ZNF488, SLC25A32, FSD1, SLC25A41, SPRY2, SDC1, NDUFAF5, PTCRA, MRPL46, ZSCAN32, GAPDHS, FGB, GHITM, LUM, KLHL20, RDH12
